Oral submucous fibrosis
Homo sapiens, Enrichr library Rare Diseases GeneRIF Gene Lists

Set type: genes associated with a disease
Resource: https://www.ncbi.nlm.nih.gov/gene/about-generif

Genes (87):
HMOX1, WIF1, CASP8, MIR203A, FAS, CYP1A1, MMP9, TP63, SPP1, GSTM1, S100A4, COMP, FGFR3, CDH1, FGFR2, NOS2, SFRP4, NCOA7, ENG, HLA-DRB1, MICA, FGF2, FLNA, TWIST1, MMP1,
TM4SF1, MIR205, CYP2E1, HLA-C, MMP3, TGFB1, HIF1A, EGR1, PLAT, PPIA, NAT2, CA9, HBB, MIR499A, HLA-A, LOX, BIRC5, CDKN2A, CST3, CXCL12, TP53, CXCL9, PTGS2, MDM2, ZEB1,
TERT, LTA, FASLG, MMP2, ATF2, ITGB1, MMP8, IFNG, KRT8, DCN, IL6, GSTT1, BMP7, CDK1, HLA-DQB1, ANXA4, CMA1, HLA-B, KRT18, IL10, BUB1B, DKK3, TNF, VEGFA, CTLA4,
XRCC3, MIR21, KRT19, CDKN1A, CCNB1, CCN2, COL1A1, CDKN2B, TGM2, SERPINE1, COL1A2, FHIT
